# cellular response to oxygen-containing compound

Organism: Caenorhabditis elegans
Source: Gene Ontology annotations
Aspect: biological process
Evidence codes: IEA electronic annotation

Any process that results in a change in state or activity of a cell (in terms of movement, secretion, enzyme production, gene expression, etc.) as a result of an oxygen-containing compound stimulus.

Genes annotated directly (1):
- pdk-1 (3-phosphoinositide-dependent protein kinase 1): involved in, IEA

Further genes annotated to more specific terms (78):
- nth-1 (Endonuclease III homolog)
- kqt-1 (Potassium voltage-gated channel subfamily KQT member 5)
- dop-4 (Dopamine receptor 4)
- unc-36 (Voltage-dependent calcium channel unc-36)
- daf-7 (Dauer larva development regulatory growth factor daf-7)
- prdx-2 (Peroxiredoxin prdx-2)
- W04B5.5 (non-specific serine/threonine protein kinase)
- daf-28 (uncharacterized protein)
- sgk-1 (Serine/threonine-protein kinase sgk-1)
- egl-4 (cGMP-dependent protein kinase;cGMP-dependent protein kinase egl-4)
- unc-31 (Calcium-dependent secretion activator)
- gpa-17 (G Protein, Alpha subunit)
- mxl-3 (Protein mxl-3)
- dop-3 (Dopamine receptor 3)
- kgb-1 (GLH-binding kinase 1)
- gar-1 (G-protein coupled receptors family 1 profile domain-containing protein;putative muscarinic acetylcholine receptor gar-1)
- djr-1.2 (Glutathione-independent glyoxalase DJR-1.2)
- F02E9.5 (Oxidative stress-responsive serine-rich protein 1)
- pik-1 (Pelle-like serine/threonine-protein kinase pik-1)
- rap-1 (Ras-related protein Rap-1)
- pck-2 (Phosphoenolpyruvate carboxykinase)
- dop-1 (Dopamine receptor 1)
- akt-1 (Serine/threonine-protein kinase akt-1)
- atf-7 (Transcription factor atf-7)
- aap-1 (SH2 domain-containing protein)
- aak-2 (5'-AMP-activated protein kinase catalytic subunit alpha-2)
- Y17G7B.3 (hydroxyacylglutathione hydrolase)
- unc-7 (Innexin;Innexin unc-7)
- ins-6 (putative insulin-like peptide beta-type 5)
- ZK669.5 (GTP-binding protein Rheb;GTP-binding protein Rhes)
- mel-26 (Protein maternal effect lethal 26;Protein roadkill)
- ins-35 (INSulin related)
- akt-2 (Serine/threonine-protein kinase akt-2)
- sod-4 (Extracellular superoxide dismutase;Superoxide dismutase)
- nlp-1 (Neuropeptide-like protein 1)
- ser-5 (G-protein coupled receptors family 1 profile domain-containing protein)
- lpin-1 (LNS2/PITP domain-containing protein)
- pck-1 (Phosphoenolpyruvate carboxykinase)
- sesn-1 (Sestrin homolog)
- daf-16 (Forkhead box protein O)
- goa-1 (Guanine nucleotide-binding protein G(o) subunit alpha)
- gsa-1 (Guanine nucleotide-binding protein G(s) subunit alpha)
- gpx-1 (Glutathione peroxidase 1)
- pck-3 (phosphoenolpyruvate carboxykinase (GTP))
- flp-16 (GQTFVRF-amide)
- hid-1 (Protein HID1)
- gpa-3 (Guanine nucleotide-binding protein alpha-3 subunit)
- sod-2 (Superoxide dismutase)
- adh-5 (Alcohol dehydrogenase class-3)
- sod-3 (Superoxide dismutase)
- Y48G10A.1 (S-formylglutathione hydrolase)
- nhr-6 (Nuclear hormone receptor family member nhr-6)
- egl-10 (Regulator of G-protein signaling egl-10)
- dop-6 (G-protein coupled receptors family 1 profile domain-containing protein)
- gpb-2 (Guanine nucleotide-binding protein subunit beta-2)
- hlh-34 (Helix-loop-helix 34)
- nlp-14 (Neuropeptide-Like Protein)
- gpa-11 (Guanine nucleotide-binding protein alpha-11 subunit)
- ser-2 (G-protein coupled receptors family 1 profile domain-containing protein;Tyramine receptor Ser-2)
- gar-3 (Muscarinic acetylcholine receptor gar-3)
- crtc-1 (CREB-regulated transcription coactivator 1 homolog)
- kqt-3 (Potassium voltage-gated channel subfamily KQT member 1)
- dop-2 (Dopamine receptor 2)
- mod-1 (Serotonin-gated chloride channel mod-1)
- djr-1.1 (Glutathione-independent glyoxalase DJR-1.1)
- daf-11 (Receptor-type guanylate cyclase daf-11;guanylate cyclase)
- dao-5 (Nucleolar protein dao-5)
- egl-21 (Carboxypeptidase E)
- eat-16 (RGS domain-containing protein;Regulator of G-protein signaling 7)
- gar-2 (G-protein coupled receptors family 1 profile domain-containing protein;Muscarinic acetylcholine receptor gar-2)
- dgk-1 (Diacylglycerol kinase)
- hsf-1 (Heat shock transcription factor hsf-1)
- sod-1 (Superoxide dismutase)
- daf-2 (Insulin-like receptor subunit beta;Protein kinase domain-containing protein;receptor protein-tyrosine kinase)
- unc-64 (Syntaxin-1A homolog)
- crh-1 (CREB homolog crh-1)
- egl-8 (1-phosphatidylinositol 4,5-bisphosphate phosphodiesterase;1-phosphatidylinositol 4,5-bisphosphate phosphodiesterase beta egl-8;Phosphoinositide phospholipase C)
- sod-5 (Superoxide dismutase)

Identifier: GO:1901701
Synonyms: cellular response to oxygen molecular entity
Parent terms: is a cellular response to chemical stimulus; is a response to oxygen-containing compound
Child terms with annotated genes: cellular response to reactive oxygen species (11); cellular response to lipopolysaccharide (1); cellular response to L-leucine (2); cellular response to carbon dioxide (6); cellular response to cAMP (3); cellular response to cGMP (3); cellular response to carbohydrate stimulus (3); cellular response to peptide hormone stimulus (17); cellular response to catecholamine stimulus (23); cellular response to aldehyde (5); cellular response to ketone (3); cellular response to arsenite ion (1); cellular response to acetylcholine (7)
